ATP1B3-AS1
Homo sapiens, Enrichr library lncHUB lncRNA Co-Expression

Set type: genes whose expression correlates most with the named gene across public RNA-seq samples
Resource: https://amp.pharm.mssm.edu/lnchub/

Genes (100):
- ACAP2 (ArfGAP with coiled-coil, ankyrin repeat and PH domains 2)
- AGO2 (argonaute RISC catalytic component 2)
- AGO3 (argonaute RISC catalytic component 3)
- ANKAR (ankyrin and armadillo repeat containing)
- ANKRD36B (ankyrin repeat domain 36B)
- ANKRD44 (ankyrin repeat domain 44)
- ANKRD61 (ankyrin repeat domain 61)
- ARIH1 (ariadne RBR E3 ubiquitin protein ligase 1)
- ARL13A (ARF like GTPase 13A)
- ATAD2B (ATPase family AAA domain containing 2B)
- ATR (ATR checkpoint kinase)
- BIRC6 (baculoviral IAP repeat containing 6)
- BRWD3 (bromodomain and WD repeat domain containing 3)
- BTAF1 (B-TFIID TATA-box binding protein associated factor 1)
- C11orf65 (chromosome 11 open reading frame 65)
- C9orf72 (C9orf72-SMCR8 complex subunit)
- CCNL1 (cyclin L1)
- CHD9 (chromodomain helicase DNA binding protein 9)
- CHORDC1 (cysteine and histidine rich domain containing 1)
- DDHD1 (DDHD domain containing 1)
- DGKH (diacylglycerol kinase eta)
- DICER1 (dicer 1, ribonuclease III)
- DNAJB14 (DnaJ heat shock protein family (Hsp40) member B14)
- EBLN2 (endogenous Bornavirus like nucleoprotein 2)
- ELK4 (ETS transcription factor ELK4)
- FSIP2 (fibrous sheath interacting protein 2)
- GCNT7 (glucosaminyl (N-acetyl) transferase family member 7)
- GDAP2 (ganglioside induced differentiation associated protein 2)
- GPATCH2L (G-patch domain containing 2 like)
- GPR52 (G protein-coupled receptor 52)
- GPR82 (G protein-coupled receptor 82)
- HAPSTR1 (HUWE1 associated protein modifying stress responses)
- HELZ (helicase with zinc finger)
- HYCC2 (hyccin PI4KA lipid kinase complex subunit 2)
- INO80D (INO80 complex subunit D)
- INTS6 (integrator complex subunit 6)
- KMT2C (lysine methyltransferase 2C)
- LCOR (ligand dependent nuclear receptor corepressor)
- MAP3K2 (mitogen-activated protein kinase kinase kinase 2)
- MBD5 (methyl-CpG binding domain protein 5)
- MMS22L (MMS22 like, DNA repair protein)
- MYSM1 (Myb like, SWIRM and MPN domains 1)
- N4BP2L2 (NEDD4 binding protein 2 like 2)
- NABP1 (nucleic acid binding protein 1)
- NFAT5 (nuclear factor of activated T cells 5)
- NKTR (natural killer cell triggering receptor)
- NUFIP2 (nuclear FMR1 interacting protein 2)
- OCLM
- PBOV1 (prostate and breast cancer overexpressed 1)
- PCNX1 (pecanex 1)
- PHC3 (polyhomeotic homolog 3)
- PLEKHA3 (pleckstrin homology domain containing A3)
- POU5F2 (POU domain class 5, transcription factor 2)
- PRSS48 (serine protease 48)
- PUS7L (pseudouridine synthase 7 like)
- RASA2 (RAS p21 protein activator 2)
- RC3H1 (ring finger and CCCH-type domains 1)
- REL (REL proto-oncogene, NF-kB subunit)
- RLIM (ring finger protein, LIM domain interacting)
- SHPRH (SNF2 histone linker PHD RING helicase)
- SLC25A36 (solute carrier family 25 member 36)
- SMCHD1 (structural maintenance of chromosomes flexible hinge domain containing 1)
- SMG1 (SMG1 nonsense mediated mRNA decay associated PI3K related kinase)
- SPDYE1 (speedy/RINGO cell cycle regulator family member E1)
- SPDYE16 (speedy/RINGO cell cycle regulator family member E16)
- SPDYE2 (speedy/RINGO cell cycle regulator family member E2)
- SPDYE2B (speedy/RINGO cell cycle regulator family member E2B)
- SPDYE5 (speedy/RINGO cell cycle regulator family member E5)
- SPDYE6 (speedy/RINGO cell cycle regulator family member E6)
- SREK1 (splicing regulatory glutamic acid and lysine rich protein 1)
- TAS2R13 (taste 2 receptor member 13)
- TAS2R19 (taste 2 receptor member 19)
- TAS2R20 (taste 2 receptor member 20)
- TAS2R30 (taste 2 receptor member 30)
- TAS2R31 (taste 2 receptor member 31)
- TAS2R4 (taste 2 receptor member 4)
- TAS2R46 (taste 2 receptor member 46)
- TAS2R50 (taste 2 receptor member 50)
- TET2 (tet methylcytosine dioxygenase 2)
- TMPPE (transmembrane protein with metallophosphoesterase domain)
- TNRC6B (trinucleotide repeat containing adaptor 6B)
- TRA2B (transformer 2 beta homolog)
- TSSK4 (testis specific serine kinase 4)
- TYW5 (tRNA-yW synthesizing protein 5)
- UBN2 (ubinuclein 2)
- UBXN7 (UBX domain protein 7)
- USF3 (upstream transcription factor family member 3)
- USP45 (ubiquitin specific peptidase 45)
- VMP1 (vacuole membrane protein 1)
- VPS13A (vacuolar protein sorting 13 homolog A)
- VPS13C (vacuolar protein sorting 13 homolog C)
- XRN1 (5'-3' exoribonuclease 1)
- ZFC3H1 (zinc finger C3H1-type containing)
- ZNF207 (zinc finger protein 207)
- ZNF451 (zinc finger protein 451)
- ZNF460 (zinc finger protein 460)
- ZNF484 (zinc finger protein 484)
- ZNF800 (zinc finger protein 800)
- ZNF81 (zinc finger protein 81)
- ZNF852 (zinc finger protein 852)
